Organism: Saccharomyces cerevisiae S288C
Source: Alliance of Genome Resources disease annotations
Evidence codes: IEA electronic annotation

Associated genes (1):
- CDC9 (DNA ligase (ATP) CDC9): implicated via orthology, IEA based on Lig1 (Rno)

Disease: epilepsy with generalized tonic-clonic seizures
An adolescence-adult electroclinical syndrome starting in adolescence exhibiting generalized tonic-clonic seizures as the only seizure type.
Identifier: DOID:7725
Synonyms: cryptogenic tonic-clonic epilepsies; Cryptogenic Tonic Clonic Epilepsy; Epilepsy, Tonic-Clonic; Familial Tonic-Clonic Epilepsies; Familial Tonic Clonic Epilepsy; GENERALIZED TONIC-CLONIC SEIZURES
Parent terms: is a adolescence-adult electroclinical syndrome; is a generalized epilepsy
